Organism: Canis lupus familiaris
Source: Gene Ontology annotations
Aspect: molecular function
Evidence codes: IEA electronic annotation

Genes annotated directly (2):
- FUCA1 (alpha-L-fucosidase 1): enables, IEA
- FUCA2 (alpha-L-fucosidase 2): enables, IEA

GO term: fucosidase activity
Catalysis of the hydrolysis of fucosyl compounds, substances containing a group derived from a cyclic form of fucose or a fucose derivative.
Identifier: GO:0015928
Parent terms: is a hydrolase activity, hydrolyzing O-glycosyl compounds
Child terms with annotated genes: alpha-L-fucosidase activity (2)
